RUNX1 (RUNX family transcription factor 1) (part 3 of 5)
Homo sapiens, TFLink, small- and large-scale evidence

Targets, continued:
ZNF558 STK36 SPOP ABCC11 GPR142 SLC23A2 RNLS RCC1 PLK3 PCGF5 KDM5C SERINC2 DGCR8 DEGS1 ZFP82 ICAM5 MTFR1 TNFSF18 POLR2L SYNPO2L SLC6A6 ZNF473 ABHD14B YEATS4 PRIMA1
MAP2K7 CAPZA1 CLN6 DYM NCEH1 SDE2 TMEM192 THNSL2 PLPBP UTP18 ABHD16B ANKRD34A NIP7 FRS3 YIPF7 COL3A1 NUP188 MYO5A AGT SPAG5 DCAF12L1 IL4 NSD3 RPS19 AP1S3
OVGP1 PLPPR1 PROZ CRACDL ERFE DAP XIAP ADGRG3 PLA2G4B LYSET PNMA8A RNF40 DRAM1 LPAR5 IRF3 PKNOX2 NODAL BRPF3 GPR158 NMI TRAV12-2 PCDH10 IGLV3-21 OR11H6 TNKS
PAQR8 CEP70 OLFML2B NAA10 COL4A6 CAVIN4 CCDC90B CDK10 SELENOP AGTPBP1 WWOX LILRA5 RNF144A C2CD3 NDUFC2 POU2F3 PCDHB1 CSRP3 XPO4 DBF4B BLTP2 TMEM63B E2F6 TARDBP TEX2
PET100 FNDC11 RNF157 EAPP NUDT22 ITGAM FBXW11 NCKAP5L KIF25 FCRLB NMB CCDC77 TBX2 CCDC82 OR2C1 BIRC6 GFOD2 KMT5C RBM25 DICER1 POLH ZNF165 MTHFD2L ECD HSPA8
HCRTR1 SUB1 FECH VWA3B SMIM7 TPO SLC75A1 SLC39A1 APBA2 P2RY10 RFNG TIGD3 MCF2 MC5R B3GALT2 HTR2A ZYG11A ASTE1 DCLRE1A ISYNA1 NR3C2 APCDD1 PROSER1 TMEM231 TRAJ22
UMODL1 NDFIP1 CEP104 DHX33 RANBP1 PPP1R9B NBEA PARD6G ZNF142 LOC102724594 ZSCAN20 LRRC49 RAB41 CBX8 DCTN4 ICAM2 FAM170A FUT4 UGT2B7 LRRFIP2 TICRR LANCL3 FERMT1 MGAT1 MMRN1
MKX MMGT1 NDOR1 TSPOAP1 ABTB3 WAS ANKRD37 HSD17B1 SAA2 PDE6A EXTL2 PTGDR PPIA GGT7 OR5B2 NSMCE4A TRBV6-4 CPSF7 TMEM187 FBXO33 KCNS2 PFKM SSR1 TEX30 KLHL3
MANSC1 LIG1 BRDT PRTG LYRM2 EFNA2 SUCO PFN1 ANPEP ARID3B DBNDD1 SPACDR KCTD17 CD79A LRRC58 C2CD4D ZNF563 TMEM203 NTHL1 TBXA2R TNNC2 HOATZ NXF3 RLIG1 PLEKHJ1
STRN ACP6 RBM12B TMEM191C AGPAT5 ZNF768 IGDCC4 SPRTN DDX21 SEMA3E RD3 SLC25A35 SORCS2 MATN2 LDLR CST9 NPC1L1 SPACA4 FANCF SNTA1 RBMS1 TIMM10B RPL19 KDM2B RNF139
PLXNA4 USP12 ZDHHC21 CACNA1E GCKR PIP5K1B BTBD1 JOSD1 ARK2C FAM3D TM6SF2 MINDY2 AMN1 EIF4A2 C16orf54 UCP3 HBA1 NELFA CCDC178 KIF1C AGBL4 DDN RHOG RPL39 GYS1
PCLO BAK1 ATP8A2 TBPL2 PRDM14 HDC CNTROB GAK PITX1 LONRF1 IGHJ5 THEM6 CPA4 CDK5R2 SEPTIN1 C1QTNF4 SP9 PSCA GDF2 PSME3IP1 IL27RA ZNF337 AIMP1 SLC25A43 DPM2
TFPI2 CCNF MTO1 APBB3 IKBKG SLC52A3 DUSP8 LPL NOP56 NFYA ABHD14A MIEN1 CEP76 ZNF589 XBP1 ARHGAP31 MAP4K3 STX3 TSPAN14 DAZL FAT2 SPAG9 OC90 KIRREL3 ERP44
MOGAT3 MIB2 NCBP3 TBX15 GBP5 CHRNA5 CCT5 PUS10 RWDD4 MOSPD1 ZNF608 USP7 BTC IFIH1 NDUFS8 LRRC8E RP2 AGPS NPL SEC61B RBM19 KCNA6 CRISPLD1 CASP2 OR6C4
ZNF438 LRRFIP1 JAG2 MAB21L4 TLN2 TXNRD2 OPN3 IRF6 FKBP9 KXD1 ZNF571 CIRSR HLA-DPB1 CARD16 EHD1 HAMP ATP2C1 E4F1 SHD CFAP100 COL10A1 NDUFS5 CASC3 GALNT11 ST6GALNAC6
TRIM5 KMT2C MIB1 PTHLH SLITRK6 CD1A STXBP6 NPEPL1 SEL1L3 TRAPPC2L ARHGAP10 RSU1 SLC16A10 LPIN2 RNF212 S100A11 LYPD6B CXCL10 SERPINA6 NDST4 IL2RB DALRD3 COX7B2 MMP24OS H2BC17
TAMALIN CEP43 GIMD1 PTH2 TCN2 EXOC1 MOB1B KCND1 DCUN1D3 EIF4E1B SAMD3 KCNH3 SAT1 GPR157 RIPOR1 IFNAR2 C8orf76 MCHR2 DNAJB6 MYRIP PPL PCK1 MAGEB1 PDHX FUT3
PCDHA1 ZBTB33 CCNQ RASGEF1A HSPA12A GRIN3A SOCS1 POLR1E TMEM185A PCP4 CPA5 ENKUR SFR1 FSIP1 KNOP1 GYPE VAV1 AP4M1 SMC3 PROC IGLV1-51 PUDP KIFC1 CENATAC ARID2
PIK3R2 STARD3NL FOXK2 EEIG2 PTH2R PTH1R C18orf21 IL6R PON3 H2AC12 GTSE1 LYPD8 TMEM64 DMRTA1 FCRL5 GLIS2 GPR101 TSPAN1 QPRT VMA12 FBXO16 SESN3 AIFM3 ZNF140 SUCLG1
RND1 TRAJ56 LRP5 AK9 AKR1C3 MOGAT1 POLA1 ULK4 RBPMS2 COLEC11 ALG1L2 TMEM106A ZFAND2A TSPAN13 NEDD1 CYSLTR1 EMC10 TMEM178B TECPR2 COPRS ENTPD3 PEG3 SH2D6 TMPPE FNTB
DTX3L GPATCH11 AKIRIN2 PACSIN1 FGF14 MARCHF2 HNRNPA3 TRIM40 ROPN1B TCAIM C10orf67 RPH3AL VPREB3 UCN2 TMEM131L CCDC150 ELK3 MAPK14 AURKAIP1 KCNJ11 SHMT1 TRBJ2-1 PACSIN3 CDC23 ECM1
DPEP1 DHX38 TNFAIP6 IL33R LIM2 ZNF415 LRRIQ1 CATSPERQ SPARC TENT4B CYC1 ACSF3 TEX26 ATP6V1B2 ANKLE2 CIAO2B RBKS FAM13A ITGA3 RNF121 COL22A1 ZMYM2 PNCK HES4 PHF8
ASAP2 OBSL1 SLCO3A1 AGMO RAD51B ADORA1 CAMKV USH1C ISLR COX7A1 PPP3CB PIGB ANKRD10 PLPP4 PCSK4 MED10 KRTCAP2 GABBR1 C1D OXR1 SLC38A12 MAGOH TUBB APBA1 LCORL
DNAAF2 LRSAM1 ARPP21 TGM1 ZNF322 EVI2B ALDH2 IGHV7-81 EP400 ATG101 MAPKAPK3 HNRNPM APOC1 JPT2 TUSC1 SLC9A3 C10orf71 ZNF839 CLINT1 NEK4 PELO NADK RTL6 KPNB1 CNTN1
KRTAP10-6 GRM4 KDM3A BARHL2 CRIP3 CAPSL POLR2E FGF19 JMJD7 LYPD5 GK5 SPSB3 ADARB2 MAP3K3 GATC PHKA2 ENTPD8 KLF15 H2BC21 TRBV7-9 GLB1L3 DUS4L FKBP2 HBB P2RY1
RAB34 TRIM17 TOMM7 HGD COMP SYT3 TMSB15A DPYS KAT6A USP6 DTYMK CHST15 MAP1B GALNT9 CST7 TMEM238 WDR46 POMT2 CLIC2 TFEC RAPGEF5 PROSER3 GJB5 ZNF264 ANKRD22
FBXO43 CCDC51 TPTE TRIM10 ZNF318 RGS19 FUT6 RBM22 CRACR2B TLCD4 ERP27 SEC14L5 ICA1 SDCCAG8 DNAH11 PTPRB RRP36 FLT1 ZNF596 BRCA1 PRR22 GAB1 ANKFN1 OR13A1 PID1
ZNF770 CCZ1B ZNG1C CSNK1A1L KHDRBS1 CX3CR1 CRB3 KLHL14 ATF3 TMEM263 RNF214 KIF20A TULP3 PCTP SDHD BHMT POFUT1 TTC9B IGBP1 KCNN4 ASB15 NRARP SNX9 GHRHR FBXO45
FFAR1 CARINH MED9 MIA-RAB4B KCNH7 A3GALT2 SPRY2 CREBZF PVALEF CCDC136 NMNAT3 DDX43 ACOT11 KCNC4 UBE2F CPXM2 AZIN2 FAM216A PURG EEF1AKMT4 GPR37 H3-5 INHA TSGA13 PPP1R3G
OR13G1 UBTD2 MYLK MRPL37 PHF11 ANKHD1-EIF4EBP3 SNX18 MANEA CMSS1 SMCO4 PPP6R3 ARID4A MPZ FAM218A SAMD8 ZNF275 CFAP263 IL18 ZNF669 MRPS25 GRB14 RNF225 IFI35 PTCHD4 JPH1
SRSF9 TMEM259 CYP3A5 SPMAP2L KRTAP27-1 ARHGEF26 OTUD5 TMEM177 RAB4A PALMD STC2 PRPF8 CRHR2 RPS28 ARRDC3 CDK6 MRPL58 EAF2 ARHGAP42 TMEM65 TBCEL SERPINA4 MAP2K5 IFNA2 MRAP2
ZBED8L BUD13 TSEN2 TWIST2 PCDHA7 DDB1 ARHGEF37 PTPN20 TSPAN8 TESMIN PLCL2 ADRB2 CCDC88C IFITM3 POFUT4 CDK18 SIX2 HMGN3 PAPSS1 ME1 ZNF512B GARS1 RBBP8 FBXL22 ANAPC15
NFYB MOSPD3 GAPVD1 ZNF836 AFAP1L1 CDHR3 ZNF512 NT5E CXCL14 TRIM58 MRPL52 SIGIRR TMEM271 ASPNAT EXOSC3 SEC22C ERCC8 SLC13A4 RAB20 WDR74 EEF1AKMT1 TMC6 CDC42EP1 GREM1 TMEM132C
MID2 CTU1 ZNF219 ESPN IL1B SOX15 HOGA1 NIM1K KATNBL1 TRPS1 TIA1 ODAD4 HOXC10 DOCK2 SLC9A4 FREY1 SLC9A9 EGR1 GGTLC1 THADA RBPMS PRPF31 TERB1 SLC71A1 PUM2
RAB40A EIF4EBP1 RMI2 CYSRT1 APOL1 LOC730098 GORASP1 ING5 ATP5F1C CD200R1L HOXA10 RAB27A GEN1 WASL CD7 SFTPA2 GTF3C4 C2CD4B ADRA1B ZPLD1 TP53RK CSMD2 MACIR CCDC66 TOR1AIP1
SACK1B TRIM29 RAB8A B3GALT5 TRBJ1-6 NHLH1 PICALM HORMAD1 RAB13 GPN3 CMTM7 ARMC10 TMEM266 MAFK CDC42EP4 DNAJC5G SCAMP4 MPL DCAKD TSPAN6 PRKAR1A GALP IL17RC CASKIN1 ADAMTS4
TUBB8 HES1 DENND2D CDA CAPRIN2 CMTM8 C3orf80 MARCHF6 CDC20B CFAP68 ADGRG1 COMMD3 IK SLC7A2 PDE7B VWCE WBP1L SRGAP3 NTF4 PLA2G2C ANAPC13 TLE5 CUL5 MRI1 MAGEL2
MT-ND5 SGPP2 MKKS ZNF600 ITGAE PIAS4 RFX2 DPEP2NB GRIN3B C20orf96 TP53INP2 AGAP5 GSG1L BBX COX18 PCARE CUL4B PLS1 FMN2 LCN6 COQ10B HACE1 ZDHHC15 DIP2C-AS1 PCDHA13
SYTL2 GNG10 H1-4 IFIT5 RBM17 JSRP1 LRBA ZNF248 SHROOM4 LIMK1 URM1 SMYD3 YTHDC2 PRKN ZNF705A NAT16 MSC SCRN3 SYT14 SUPT3H FBXO8 F10 GRHL2 AAK1 FAM90A1
ARHGAP20 CYLC2 SVBP LYZL1 APBB1IP FERMT2 ZMYND11 MDFIC2 ELANE KIAA1586 ANKRD17 SYVN1 ZNF625-ZNF20 CUZD1 IGLV3-10 CASP3 MUC16 AQP10 LMO4 TSG101 BBS12 CDK7 PTRH2 PDXK PRG4
MAP3K1 TICAM1 ADAMTS17 PEX11A MSLNL STAP1 TMEM238L TFE3 FBXL16 PARD3 BCL3 C8orf34 TEF FSCN2 BCHE ACER2 H1-6 CRYBA1 TRABD2B CHSY1 ARHGEF4 TRIM3 NANP SEMA4A NAE1
ZNF570 TEX264 PIK3R5 CCNC GDF6 CFAP69 LETMD1 LGALS9 COL15A1 OAT KRTAP16-1 PLCG2 SLC25A34 ATF7 SLC44A2 ARL13B CCDC140 POC1A MAP3K11 RP9 RPLP1 RSPH10B2 TMEM200B CYP2R1 HOXD12
KDM4C ABCC1 PALB2 CDK5RAP2 RUNDC3A KRT40 PCDHGA10 NKX3-1 CABCOCO1 KRTAP4-6 E2F8 UQCRC1 FAM3A YTHDC1 PAIP2 ESX1 CHCHD1 GUCA1B LCE3C PBRM1 CCNB1 SIM2 NTMT2 DHX36 PLA2G2D
ANXA6 MTERF4 GIMAP1 SMG9 EIF1AX TBXAS1 F2RL1 LSM14B CORO6 HOXC5 TADA3 HDGFL2 BACH1 ZNF430 TBC1D25 KCNG4 CEP89 SLC4A3 ZNF343 DHX30 TEKTIP1 IRAG2 TBL1Y TIMM13 KLHL35
PRR3 H2BC15 TMEM47 COX7C BMP1 TSPAN3 NAGS IL9 RNF141 TCHHL1 HLA-DPA1 LST1 MZT2A WHRN ZNF672 GLP2R GPR143 SNX25 MRFAP1 STAG1 MTRNR2L7 IFI27L2 HOXB1 CD40 NOAZFP
SLC22A31 KDR MYOM2 RASAL3 SENP2 KASH5 HYDIN SCN11A GALM GPAA1 ZFP41 GHDC DCTPP1 MUC19 LARS1 KRR1 PATL1 ADCY6 HNRNPH1 LILRA4 CCDC144NL TRIP4 SECISBP2 PRELID2 PPP1CA
RMND5A LCLAT1 LIPM HSF4 TPSD1 PRSS2 TSPAN19 ALOXE3 ZNF713 ANKRD20A1 KIRREL2 DHODH RPA3 ZBTB39 LAMP1 EEF1G SS18 TRPV4 PKLR NSD2 BCAP29 FGF17 SLC19A2 C11orf71 CLMB
BZW1 SLC51A RETNLB MIMS1 LOC440313 CNTRL DSCAM CD244 GOLGA5 PDZK1 CLSTN2 SETD7 CCNJL C1S TENM3 RUNX2 PPP4R4 COX6A2 SYT16 THAP11 TNNI3 MIF ALG13 CATSPERT HOXA2
SLC5A11 ASAP1 LARP7 FOXJ2 NSUN2 TNFRSF8 PPP1R35 TBCC TRIM38 MVK SYNDIG1L RRP1 TOM1L1 GNG5 NYX PRRC1 ACY1 SAMD10 PIP5K1C SH3GL3 IL17REL MEI1 ATP10B PPP1R10 TENM1
GFY MYL4 CLASP1 CEP72 PASK SLC6A11 GABRG1 ELK4 RTN4RL2 FAM168B QTMAN OR51Q1 GUCY2F DYSF ARPC5L CDKAL1 PDLIM4 TRIM9 GDF5 TNFRSF13B NT5C2 DKKL1 HUS1 NLRP6 PLSCR2
ZNF497 DSCR8 PINK1 RUNX3 VIM ARSB FANCD2OS MAK TACO1 TMEM69 UBXN4 PARVG KLK9 MYBL1 PLSCR5 PRDM13 NUDT4B ZNF280A CCHCR1 RIC8B HACL2 PRRC2B FCF1 UTS2B RNF130
NTPCR KBTBD11 RPS6KA1 RORB PDCD1LG2 MAP3K4 ZNF10 MORC2 PDIK1L DMAP1 ARL2-SNX15 TRIM69 NTMT1 OLIG1 INA FHIP1A HTD2 LRRC37A3 ATP5F1B FGF3 ZMYND10 HLA-B OTUD7B CNP TULP1
TOPBP1 APOA2 PRSS53 KRTAP5-6 SPC25 PITRM1 FOXN1 RAD21 ZNHIT3 THRB APEX2 LRRC7 IL1R2 OR4D1 RTN2 ZNF382 HECTD3 MS4A3 IMMT UCHL1 GSTT4 ALS2 CGREF1 LNPEP GUCA2A
NOD2 LSM10 FLI1 KLF10 ATXN1 C1orf56 LOC100505841 KDM1A PKIG MARVELD2 B4GALNT2 PNRC2 WDR45B NCCRP1 TRIT1 ZNF592 CAMK1G MSL3 BSN SELENBP1 ZNF81 CCDC188 VASH2 ACKR5 BICC1
KLK5 NPHP1 CEP78 PLK4 ISCA2 RYR2 CDH10 CA14 NRSN2 CFAP43 SLC7A1 ACVR2A PHF24 MRPL45 GNPTG ZNF132 SLC25A17 GGA1 CMPK2 ESCO2 MRPL9 ERAL1 PRELID1 AKAP6 DNTTIP1
RPL6 CFAP97D1 ZNRF3 CACYBP ABCA7 LPXN PRSS48 TATDN2 EFEMP2 DENND10 MS4A6E ZER1 B4GALT2 EIF1B DOK6 CCDC3 USP40 CARD19 ZIK1 CLMN GIPR ADGRG5 ZBBX MVB12B PDIA4
TRPM6 ATF5 OR2L13 VKORC1 PANX2 LMBR1 KCTD1 CHI3L1 GPR155 CHGA MATK SNX1 TAF1 PHTF2 SLC6A13 CLCN4 NQO1 COL6A1 INTS8 MACROH2A1 LSR CHFR PTK2B ZNF646 VPS4B
TRBJ2-6 VCP ACTMAP CENPO WWTR1 FUT9 PLAAT2 ATP11B IL2RA CAST KLF14 ZNF311 ATAD1 ENSA VNN3P TRIO SFXN4 BCL9L FAM78B ZBED1 FARP1 FLAD1 PRICKLE4 AGMAT DIS3
ZNF236 LCP1 BARX2 KRT23 RPN1 CLIP1 TSPAN12 C17orf67 TAOK1 DTNBP1 NUMA1 VAX1 LCE4A PLD2 L3MBTL4 MTDH AGA TFDP2 IGLV11-55 POLE2 MAPK4 C2orf42 FABP6 TIMM17B UBE2B
NRBP2 NLE1 FDX1 BBS7 ZFTA CACNA2D1 TIMM29 LCN8 GCNT7 ZNF436 KCNJ16 KLRF2 HAO1 BIK SENP6 TRAJ20 CNIH3 GPR35 PGRMC1 PRRC2A ASPRV1 SOCS3 HMGA2 TRIM22 ZNF397
GPR137B MMP9 KLHDC1 IRF2BP1 PCDHB13 HRH1 BANF1 NRBF2 GC KIFBP OVOL1 CCDC163 SVOP H3-4 TRAJ32 ERN2 NME4 HIGD2B NLRC5 FSCN1 COQ7 EPHX2 STK38L CFAP73 EGLN3
CCDC28A-AS1 ADM5 MYL6B TMEM105 CDK19 CHMP7 MTF1 GRK6 NECTIN2 ALDH3B2 NUDT19 SYS1-DBNDD2 AKNAD1 AGXT2 PIH1D1 MPG PIERCE1 GLYAT PDHA2 UPRT MPV17L2 FAM110D RNF170 PNMA8B EPS8L3
BAMBI GRIA4 ANK3 PIGZ ID1 TTC8 TRIM7 MCM8 PRR34 FOXM1 RELL2 SELENOW MLLT6 PRR4 PCDHA10 PARP1 ALDH16A1 SIN3A AMBP RHOV UBXN2B MYO7B SLC4A11 PPP4R3B LRFN2
ZBTB42 TMEM91 MARCHF3 VEZT VCAN ANKRD13C-DT PLCB2 SSR3 LSM14A KRTAP10-8 ACSL3 ESRRA CRYGS C8orf48 LRRC41 DDX52 MS4A15 MRGPRG IQCH HAVCR1 NR1H4 HOPX MAP3K14 ADCY8 OSBPL9
PPIE NBAS GADD45G ATG16L1 HTRA1 HYAL2 TRIAP1 LHX9 NHLRC4 BIN1 SYTL5 WSB2 CTU2 PTPRA PNMA1 CIMIP2B MFN1 ADK CPE CYP2J2 PIGG ASCL5 CARD11 TMEM278 GFM1
NPM3 IDNK TRGV8 SLC9C2 OTOS HSPA9 FBXO25 RAD51AP1 ADGRG7 PRG2 ACAA2 FCHO1 NRN1 TSTD3P HSPA1B TIGIT TAS2R14 SLAMF1 P4HA3 MC3R NUP62CL NLGN4X ARPC1A PMVK ST6GAL2
LPCAT2 STARD4 IGHV3-38 CHST13 NXPH3 ZNF728 SNURF JPH4 RACGAP1 ZNF394 KIF2B GMPS MAP4 NT5DC4 DCP2 CELF5 SLC37A3 CLGN CNOT2 VPS4A SEC61A2 RBMXL2 ADAM30 USP53 ITGAX
SOX10 MTHFD2 ANKS1B APBB1 SLC37A2 CFAP97 TRMT10A SLC22A2 SAMM50 TSTD2 ZNF500 TMPRSS6 EPS15 ENKD1 SIGMAR1 RSPH4A DNTTIP2 ZNF253 TLL1 PRELID3A MERTK BLOC1S6 SULT4A1 ZDHHC11B SLC35B1
DPEP3 MT-ND4 TRPV3 CEBPZOS CEP95 FMNL2 AGBL2 VWA2 ALX1 RNF32 ARC LSM12 PLCXD3 SGMS2 LIMCH1 SNRPD2 RBM3 ASTL MT1X INTS5 PPM1F JUND ADGRB3 CGB1 PLEKHN1
NAP1L5 TMEM8B GIMAP5 ENTREP2 RASGRF2 SOX5 MYO9B RPS6KB1 C1orf210 SMIM30 SHMT2 CPXCR1 IGKV2D-40 RUFY3 ANHX ZNF483 TNNI3K ATP6V0A4 B3GALNT2 SLC5A5 OLAH LBX1 SLC1A2 HTR3A SDAD1
POU4F2 FBXL8 CD52 COPS4 SDR42E1 TNFAIP3 PTCD3 ARHGEF25 RBBP5 TPX2 CASP7 LRP4 GAB3 CR1 RBSN RASGRP3 ISL1 KNDC1 PLEKHA3 GJD4 SMAD5 MTA1 FKBP8 TLR5 RCCD1
RNF103 SEC31A COXFA4 PRNT ZNF555 SHISA3 RPP14 SYCP2L CCDC63 RUNDC3B DPT PECAM1 PRSS38 ZNF764 TLCD3A IRF1 OSBPL2 MIEF1 SPATA2 TMEM123 PHETA1 FNIP1 PATL2 DYNC2H1 TIMM9
DNAH7 IAH1 RAB3IL1 HR PLEKHG4B KIF26A HECTD1 IFI6 ZNF575 NNMT POLE LTB4R TRBV23-1 CLDN1 UHRF1 TCP11L1 C20orf204 DNAI1 OR4X1 PPP1R7 RPS29 SAMD5 PMM2 SNTB1 GAN
DARS1 FOXD1 C8orf33 PEX2 NAP1L4 COASY INS-IGF2 HIPK4 FXR1 ASIC3 FAM25G SHF AP3M2 CYP21A2 ZNF850 MPZL2 ZNF23 PRLR CIMAP2 KCNE4 RHPN2 RARS1 TTC36 SLU7 ADAMTS5
SAP25 OSCP1 TSR1 ALCAM MTCH2 SPATA2L SYT13 PAQR6 PKD1L3 PXN RBMS2 NOG GPC6 NEDD8-MDP1 MMP19 HGH1 SLC35D3 LAMC2 MTHFSD MTA3 CCNB1IP1 ZDHHC7 TWNK RAB19 CDKN2B
CXCR1 ANKMY2 RTL8A SEPTIN8 EFNA1 RBM6 HDHD3 LAMTOR1 TRBV10-3 BMPR1A NAA20 NKAIN2 CEP15 ENDOV GPR171 RBIS SLC16A4 CD1D MLF1 LHCGR POLR2J3 TMED10 PLEKHG1 SEC16A WASHC2C
OR6C76 KATNAL2 EGLN2 ASB1 SSTR3 CFAP44 THAP9 CHKA CFAP46 MTMR14 RAB11FIP5 GASK1B SLC25A16 KCNV2 KCNH1 TXK EEF2 TLK2 SPATA12 TMEM39A ZNF681 OTOP3 ZNF57 SNX33 CAV3
FAM89A PRPF40B RBM27 GCNT1 UBTD1 NKAIN1 SCN7A PAK1IP1 DCPS IPO13 QARS1 AP2B1 TBCB SH3BP1 SOHLH1 CEACAM18 ELOVL4 FFAR4 HOXB8 CLTCL1 BEST4 GSTM2 ZBTB14 KANSL3 SPPL2A
PKDREJ CILK1 KY NCOR1 SMIM10L1 GSPT2 TCEAL2 ZNF639 ORC2 USP14 JARID2 ATP13A5 PPP1R1C HOXA6 ADIRF IL20 GNAI2 GMPR NAA11 SH3BP4 RPTN ZBTB6 CCT6A RAPGEFL1 ADAMTS14
ZNF449 HIBCH CD276 FZD8 LMOD1 XPNPEP3 G6PC3 TUB KLF16 OAF DHX58 PDCD2L ROGDI TIGD1 TMEM178A SLC22A8 RAB5IF IRX3 CASP6 AGTRAP LMOD2 RNF14 LPCAT1 CCL17 LDAH
MICAL2 HERC5 GPR25 CYP27A1 WDR89 SEC22B GRP MCUR1 CPPED1 ATF1 CSNK1E PDCD11 SRPX SMC4 SUN5 SIGLEC12 ZNF747 RPS26 EIF5A2 BTBD17 CA9 PTPRC BTBD6 ZEB2 HPS4
NCR2 FRMPD2 PM20D1 GPHRA CD80 ZNF280B USP45 POLD4 EMC7 NELFE ANAPC11 UTF1 WDR18 TAF7 GOLPH3 LIMD1 POU2F1 SEPTIN7 RXRB PGLYRP2 STBD1 SMUG1 CNPY4 OSTM1 KCNJ5-AS1
OMP SLC25A51 ADAMTSL4 GEMIN5 KCNMB3 DCAF8L2 HRC TNNT3 NEK11 SINHCAF PPP2R3B ACTRT2 DNAH2 RUMY2 KCNK9 SLC24A1 PASD1 JAM2 CASKIN2 KPRP ALKBH8 EEF1A2 TPSG1 CPVL UCN3
PRR35 CLEC2B UPK3A SLC38A5 UNKL DIO1 LIMA1 TBP C12orf42 GHITM INTS14 ARSG TTC31 OR9Q2 CEACAM7 SYNGR1 THAP5 EIF3I MEMO1 ESYT3 SETBP1 SSPOP ZBTB11 DNALI1 CLNS1A
PRCC TMEM108 PROSER2 FCN1 SH2D1A SUGT1 APLP2 FIBCD1 SPOPL MS4A1 ERBB4 NRTN TP53AIP1 SLC33A1 AFG3L2 CIC RHAG APMAP ZNF14 C20orf203 CSHL1 SLC9A5 RNF4 CRYGD MRPL53
FBF1 KHNYN GMPPB CRB2 EFHD1 SMPDL3B FEZF1 MTMR4 WDR7 SPHKAP GRIN1 TMEM132B U2SURP PAIP2B RPL13 SLC35B2 ZSCAN25 TRIM11 CWC27 FEZ1 ADAMTS12 PODXL SMARCA1 CHL1 RAB28
ZFP30 RAB26 PNPLA8 BIN2 PPP1R26 LYRM7 SEC14L4 ANXA1 TRAPPC6A NAA80 LHFPL7 TOM1L2 CCDC68 ANO5 CCNY IGLV3-19 KIAA2013 CUBN RAB6A TEP1 ZNF329 ATP6V1D ATP5MF-PTCD1 DNAJC14 MNS1
MED21 ZDHHC12 GALNT2 ZNF827 ERVW-1 COPA ZNF439 TFCP2L1 TOGARAM2 DOC2B PRDM2 NBEAL2 MUC12 HSDL2 FANCA CDC42EP3 CACNB1 MTHFR ARAF TTL RPA1 C8G CDH23 C1QTNF9B TMEM70
KRTAP10-2 CREB3 PFDN5 C9orf40 PNLDC1 FBXO39 UBE2F-SCLY CHST2 FTL U2AF1L4 GPHRB OTUD1 FLNC ASZ1 PRSS8 BRK1 SLC6A4 KCTD5 ARHGAP11B CCDC124 HLA-DRB1 MRO LGSN SLC1A1 BTN2A1
SLC16A7 GOT1L1 LRRC32 IGLJ2 GRIK3 POLR2J2 TRADD ERO1A IL21 HPS5 TRIM16L TINF2 MARCHF1 MUC13 SFRP1 PADI3 TRPC3 EOMES DYNC1I1 AFF4 BRMS1 ZP3 TRAF6 ARMC12 KIR3DX1
CALY UQCC1 PPP1R27 CPN1 H2BC14 SLC45A1 NRIP3 MYBPC1 YPEL1 PIP4K2B SLC52A2 ACIN1 TIMELESS ZNF367 AMOT RASSF10 SOAT1 DCBLD2 ISG20 NFKBIE CCDC61 RIMOC1 CAMK1 MT1B BPTF
APLNR PPP3R1 PHB1 PABPC1 PRDM7 HIF1A MBOAT1 ARL10 HOXB9 STING1 ASAH2B TRAJ4 TACR2 ADAMTS2 OOEP TRPC5 GMNC ATRIP SLC27A4 HDGF ASB16 SMIM19 TEX35 KLF9 DDI2
RNF115 CDC7 TMLHE PPM1B TMEM150B KCNH6 CYP2A13 MLLT10 TRAJ6 SGCB ABCB4 PKNOX1 CKAP4 XCR1 REEP2 KRABD4 RNH1 IDO1 RNF135 ZC3H11B ZNF69 SCAF4 MRPS26 GLT6D1 TBC1D30
UBE2E1 UBE4B SGO1 KRTAP5-7 CEP57L1 MYADM DAW1 TRGV3 NCAPH SPRED3 FAM168A USP33 CIAO1 FAM240C ELN KIAA0930 ATP1B4 MN1 CHRM1 OR4X2 SARDH DRD2 TSPYL5 ZNF417 UBE2R2
SGK1 RPS12 SNX16 ADSS1 GPIHBP1 MXRA8 PHGR1 RGSL1 METTL13 GSS MGA LDOC1 ERAP2 NRDE2 ARHGAP24 CD101 LONP2 C6orf118 TTLL5 USP15 ZNF22 NRROS PNKP ALPG TASL
TOP3A TNPO2 PLPP3 DENND4C KLHL23 GATA6 TCTN2 YWHAG DDX25 PDHA1 LSP1 THY1 SPMIP5 NDST3 EEF1E1-BLOC1S5 SLBP ZNF408 RPS14 INHBB CDC34 CTSB SRSF7 KRT86 FKBP10 CCDC7
PHLDA3 SCML2 SLC30A1 ANKRD63 IGLV7-46 PAN2 CGB3 VRK1 NOP10 C10orf53 ASNS CACNG7 GPANK1 MYO1G SYNJ1 ECSCR NDUFA2 ANXA4 FAM107A RAB8B DNAJC19 ATXN1L IFT25 CD1B USP35
PLCB3 HEBP1 OST4 UBE2K OR2I1 ACTB TRIM28 S100G VPS33B IL11 C1QTNF9 GLI4 LYPD3 TPM3 ASB4 TRBJ2-5 NUDT18 STX17 GSX2 ACOT2 GCH1 PRKAB1 DELEC1 ATRAID SLC28A1
ZNF121 CREB3L3 FARP2 H2BC12 SHC4 KCTD4 PCM1 METAP2 PNPLA1 SIAH3 SH3BGR SPN ALKAL2 NCALD KCNMB4 TNFAIP1 MTG2 KCNK10 MCM3AP MAMLD1 ANKRD13A ATP23 NPHP3 F5 FAM187A
RRP12 MAPK7 PCGF2 TRBJ2-4 FAM120C TFAP2A DPCD ESAM METTL3 HPSE TRBV20OR9-2 RPL23 UQCRQ BRMS1L TNFRSF9 EFHD2 KIF13A GPM6A ARMCX4 PIK3AP1 H2AC25 GTPBP8 IFRD2 HBEGF NUDT10
TRIML2 SPOCK1 CRK SECISBP2L ANGPT2 C6orf132 ZNF709 RNF167 MAPK8IP2 TAS1R3 TUBA3E OR6J1 STT3B IHO1 C1QL1 MIS18A PDK2 CRACD EIF3F INO80E CDH5 TRIM6-TRIM34 TLE7 RPL34 ZNF556
MED12 IL34 PCCA CCDC110 GIPC2 ZNF223 IFT57 ZNF514 HYAL1 SAP130 DENND2A CBX7 TRPM2 SERGEF RGPD8 TBC1D29P DDX18 CROCC SAG PPP1R13L CANX CRTAC1 TCAF2C ZNF2 PIP4P2
IL19 TRAV8-2 RNF166 CCRL2 LHX5 NFKBIB ZNF664 GUF1 ARHGEF38 VCF2 MTRNR2L3 ARL2 PTPA ZNF559 PSMB2 MAP10 MAPK6 RABL6 MT-ND6 PGAM4 TGM6 EPN3 UNC5B SH3PXD2A MAMSTR
C14orf119 PRPF4 FKRP CARNS1 SFXN3 QSER1 MDH1B PLP1 ADAMTS10 CLIC6 NACC2 ATXN7L2 MAP1LC3B DCAF10 C13orf42 SIPA1 TXN2 MLPH ZNRD2 CLDN4 RAET1G CWC22 CCDC59 ELF5 MSS51
PRKG1 CALB1 ZBTB8B IL15 CPAMD8 GREB1 ENPP5 MARCHF5 RPL17 SNX32 REEP3 BIRC2 GRIA3 MYBBP1A DPP3 ITPRIPL1 RIDA FOXC1 MBOAT2 OPA1 C5orf34 UBQLN4 CETN2 DPYSL5 MANEAL
NUPR2 ERLIN1 SEMA3C ZNF671 PJA2 POLI EMCN OR2C3 ATP13A1 TLL2 DCDC2B RIOK3 ZNF582 KIF2C SOX6 ZNF354A GAREM2 NCOA4 SULT6B1 GRAMD4 TNFRSF11B WIPF3 FGD4 BIRC5 RIOK1
ST8SIA4 PPFIA4 SLC38A8 CIMIP2A FDXACB1 CEBPA PRSS42P TRMO SLC27A3 ZNF543 MGST3 ITSN1 CTSO SKA3 USP24 CHUK ZNF667 ZNF470 FAM117A RPS20 NOL6 CTNNB1 KCND3 PTCH2 HES7
GJB1 FOXK1 ZNF48 MCEMP1 ZNF878 RC3H1 GCSAML FRA10AC1 TTC4 SARS2 TREM2 TSFM MAPKAP1 LRG1 ZBTB35 EFCAB7 TMEM239 KCTD15 APOF SPRR1B POLR2A CCDC40 GLRA1 MTCH1 AURKB
ZNF224 ACOXL H2AC11 ZNF573 ORC1 PIWIL2 TCEA3 LDHD RPL4 ADCY5 FREM1 PARN LAMC1 ZNF496 PFKL MRGPRD SAMD4A COMT ANAPC2 CALM2 MS4A13 COG7 FBXO48 CEP83 DSPP
EGF RHOC NDUFB2 PTPRO BHLHE22 CBLN4 PRAF2 ZNF442 NDRG1 ZMYND8 GNAS ZNF431 GUCY1A2 ERGIC3 CRABP2 SGCA MEIG1 COQ3 EPHA5 VRK2 NLGN1 PNPLA3 CTPS1 TULP2 BORA
HDHD2 GAR1 PRAMEF20 MCRIP1 VEPH1 ZBTB34 TENM2 TATDN3 GFPT1 ASF1A TP53 VMAC NDUFA10 ZNF568 BAIAP2L1 NDUFAF1 ANKRD42 COG8 SAC3D1 ZFHX3 AMY2B IL27 UBN1 LSM7 GZMH
GLCCI1 TGS1 SPSB1 IGLC1 C6orf58 DHRS11 OR10A5 CPNE6 LRRC26 SLC39A10 RGR ITPR1 DNAJC24 NEUROD4 TNFSF9 FBXO24 RHBDL1 GPBP1 NMD3 ZNF737 GTF3C6 EXOC6 GLTP EI24 TMEM107
TP53TG5 NPEPPS LECT2 PATE2 DOCK10 RORA CTSG IPPK CENPU FRYL GOLPH3L PTGDS OR4F15 NEK10 PAQR9 THOP1 LGR6 AMMECR1L WBP2 ENOPH1 LTO1 PLPPR2 CDKN2A METTL24 B4GALNT1
ATP6V1G2 HTR2B IGFN1 RNF215 PSIP1 NTM HENMT1 TUBA8 GPR84 ABCA5 ADGRF3 MMP23B C4BPB ABLIM1 CRHBP SLC4A1 ITFG2 TMEM167B LONRF2 NWD1 DEFB121 FAM135B CSDE1 PCBD1 ANO3
OR52N4 CEP170B OLFML3 DNTT ZNF704 BTLA IQGAP1 MCC DLEC1 OR2T33 ZNF90 ETNK1 MRAP PHKA1 VSIG10 AAGAB TMEM209 NFIC SNRPA1 CDK11A PDIA2 SPEG TRIM45 FAM50B UPF2
HMCN1 ARHGEF12 AFTPH ADAM28 TRDJ1 TMX1 KCTD14 ZMPSTE24 ARL14EP PLPP7 PNMA5 RPL10L CCNA1 ZNF254 RWDD2B COPG2 CCDC50 KCNK2 EZR TMEM181 SETD6 CGAS CHST9 EXOSC8 ACTRT3
DHX57 ZSCAN26 MROH1 SPAG1 SLC25A19 CHST3 BPHL S100PBP RWDD3 CLIP3 ECT2L KIF1B PCDHB9 MROH7 ATP5MF C8orf44 CXCL3 TRIM36 GTF2I LCMT1 PDYN SERPINB6 MIP IPO7 PALS2
GRK2 PDCD10 NSRP1 BDP1 MRPS10 ZNF460 HGS PECR RNF149 CHAT BTBD10 SLPI DCAF7 HS6ST3 THSD7B ZNF841 SERBP1 MYDGF SMIM1 AKTIP AEN GSTA5 ERO1B COL2A1 NECAB1
COBL SIX3 LLPH STX11 LSMEM2 DSC3 EIPR1 CCDC43 CDR2L CIBAR2 CAVIN3 TTC27 EFCAB13 SPNS3 RECQL TFAP2E ISL2 SCARB2 TMIGD2 ABHD13 UGT2A3 C11orf68 KCNJ10 CYP2W1 TTLL3
CNGA1 RAB21 BMI1 CELSR2 G2E3 SORD TFF1 EPB41L4B MTFR1L TMC2 BPI EFHB ASH1L HTR3B SAAL1 PXDC1 MYL5 SRSF1 EPC2 SPRY4 NOC2L AKT1S1 LRP10 MPP7 HDDC2
SEMA5B TSPAN5 VCPIP1 PDCD6 ACTR10 ZNF891 GUCY2D FPGS C4orf36 DSP GDF7 NUDT2 HEPACAM TBC1D8B AP1M2 TEKT5 RBFOX2 EBF2 SLC17A9 MYO19 FSCN3 IGLV1-40 LMO7DN HDGFL3 TASOR
TNFSF13 EMC1 CYGB SFT2D3 EPB41L5 GOLT1A TMPRSS12 COX19 MYO5C CCDC198 FMNL3 RBP7 SUMF1 ZNF678 ESS2 GUSB TRAJ41 NCAN ACP5 NAP1L3 ZNF296 ICAM1 SMARCD3 SETD4 AQP3
EIF4G1 PAG1 SOX8 AP1S2 PCNT HS6ST1 RAB33B ACAT1 FOXO1 DNAH8 YEATS2 DGCR6 LRRC70 TRAPPC2B STARD8 RAB30 MAT2A RMDN1 CCR9 WARS1 SLC7A7 ANKRD30A PADI6 EXOC5 R3HDML
ADAMTS9 LRRC73 CFAP90 OSBPL3 DDX55 SLC26A11 ZP1 CYP4F8 GGCX STYXL1 MEGF10 ARMS2 CHERP CRTC1 GAPT HEXA TOB1 RARRES1 USP3 MS4A6A SEMG1 PRKAR1B EPAS1 SLC43A2 CGB7
EIF1 MAGIX MLC1 DHRS3 CREBRF SLC38A7 CCDC93 PGLYRP4 DBN1 CD36 KCNV1 SNRPE VAMP5 FANCL KLC4 FCHSD1 LENEP DIPK2A SERPINB9 TXNRD3 CTNND1 KLHDC8B TMEM268 PLEKHM2 C1orf162
TRBV5-7 TCIM EIF2AK1 SRGAP2B DTNB MMP10 SPCS1 SLC2A4RG SCO2 FGF13 PADI4 SLX4 STRADB RGS1 PDIA3 KISS1R DACT1 KCNN3 ATRX BAZ2A SASH3 CKS2 PRPF40A RPS10-NUDT3 BUB3
MOGAT2 AADACL4 BAG5 MYOT TXLNG IGFL3 SKIC8 SHOX PTGR1 DSTYK ALKBH4 FRS2 FKBP15 RBX1 DPY19L1 RIIAD1 EMP3 ECPAS NOS3 BOLL FNBP1L NXNL2 LYN FGF16 CCDC190
EHMT2 ALX4 DMWD SDC3 CXCL5 NOL4L SRSF11 CEP164 GMNN ADAM11 ATMIN CAPN2 RCC2 TRAV20 ITLN1 GPR21 CFAP206 BBS5 YARS1 NDUFAF3 UGT1A6 DEPDC5 GCLM IFRD1 TMEM204
CERS2 CD27 OBSCN MT1HL1 ECE2 FLCN RRAD REM1 KCNK15 EIF4EBP2 IL37 NPR3 LMLN S100A12 CNIH1 TCAP PXMP4 DZIP1 FBXO34 CDK12 ADAMTSL2 LHX1 MFAP4 MINDY4 ZCCHC13
ZNF250 FCRL4 POGLUT3 CSE1L PRX RCSD1 ACE IGLV9-49 S100A7A ARHGEF17 CATSPER3 JHY FLT4 ADCY1 ZEB1 RABGGTA TRAV5 NOTO RPL39L NTSR1 FJX1 RFT1 ETV2 OR2AK2 ZNF700
PLAU GPR85 PSMB5 KDELR3 PSMB3 FAM186B RBM43 ZSWIM5 SNAI1 ZNF701 FIG4 MCOLN2 USPL1 PDE8B GRK7 RO60 KLF1 ZBTB18 HBP1 VAV2 PEPD VWA3A IRX1 RIMS4 PMCH
TMEM248 DACH1 POLR1H RAB39B SANBR NOTCH3 MT1A PKIA CAPN12 MBNL3 NOVA1 PRSS3 SPOCD1 SMDT1 HTR6 L3MBTL1 DLC1 FAM135A ORMDL2 SPINT4 DEPTOR SNRPA ACKR1 NNT NUDT16L1
STK25 WWC1 PPP4C GOLGA8J RASL11B ZNF335 UBL5 ZNF579 SCNN1A CGGBP1 TRAV21 ELMO2 SATB1 CYP4Z1 PMP22 FPR2 ARMC7 CD2BP2 HMX2 UBE2J2 PPARG VPS37C ASPHD2 CLXN LEMD3
SNAPC4 ADISSP HOXA3 ADAD1 CAMLG EZH1 SHROOM1 SPRYD7 NHSL3 ZNF860 FAM9B ST14 OR2AT4 TM2D2 TRAV17 RTL9 RAD17 NFE2L2 FANCC POMK SUN1 EVI2A ST6GAL1 ZNF30 DERL1
RNF222 EFHC2 TGFB3 PRPF38B HELT ESRRG RPF1 ANAPC1 ZNF629 CCDC191 PPP1R14D PRDX2 FAM124A CHCHD6 PTPRM MAGEH1 ELP1 LTN1 CCN2 SOX1 NTAN1 CD38 LHX6 UBTF H2BC1
GALNT5 PDLIM2 TRAPPC3 CT62 CDCA4 ZBTB48 FHDC1 LAS1L SLCO6A1 NAALAD2 SBDS NFKBID TMEM117 FPR3 IFT140 TSC22D4 TRGV4 CHURC1-FNTB DAXX HKDC1 MRPL10 KLF3 MTM1 TRMT13 GIPC3
TFCP2 ACADL TRPV2 CLEC18B TRIM60 MAGED1 CCNK CST3 ARRDC5 SLITRK2 RASSF8 LGALS2 NF1 USP22 PLPP1 SIVA1 DNASE1L1 FIGLA LILRB1 ZNF529 ZNF787 PMS2 CLRN2 PSMD3 QSOX2
SERTM2 PRTFDC1 ECI1 GRHPR CD300A GPR20 TRGV1 MS4A7 AP5S1 UQCC3 YIPF6 LCN2 CANT1 TGFBI OLFML1 MOAP1 ARPC4 RELB OIP5 EEA1 BHLHE40 RASGRF1 DNASE1L2 GLRX3 PRPF6
ANP32B TMEM98 LANCL2 TRIM2 HMOX1 EGR3 RTN1 COL9A2 CCNB3 USP50 TBC1D19 DROSHA FAM221B SLC22A16 GNA14 RBM24 DNAJC4 NEK9 KEAP1 HDAC7 PIK3C2B GP1BB ORC3 CRTC3 BPIFA2
SLC25A46 CNOT1 EPHB4 KDELR1 MMP28 EDDM13 C5orf22 STAU1 CHKB-CPT1B DSCC1 NOP16 IZUMO2 RCAN1 GRAMD1C TMEM97 ZNF761 MAD1L1 TRMT2A NSL1 ADA SPATA18 ARL4D RAD54L CDCP1 BTNL9
SLC30A3 USP8 APOBR ALG8 KLHL25 PEX11B PKDCC TXNDC9 ABHD10 CNOT4 ZNF730 TIAL1 ZBED11 WDSUB1 SLC7A6 SLC30A9 KCNE1 ZW10 CCDC194 GJB6 NRM TVP23C IFTAP TRAPPC3L COXFA4L3
